GO term: dopamine catabolic process
Species: Bos taurus
Database: Gene Ontology annotations
Description: The chemical reactions and pathways resulting in the breakdown of dopamine, a catecholamine neurotransmitter and a metabolic precursor of noradrenaline and adrenaline.
Identifier: GO:0042420
Synonyms: dopamine breakdown; dopamine catabolism; dopamine degradation
Parent terms: is a dopamine metabolic process; is a catecholamine catabolic process
Aspect: biological process
Evidence codes: IBA biological aspect of ancestor; IDA direct assay; IEA electronic annotation; ISS sequence or structural similarity

Genes annotated directly (2):
- DBH (dopamine beta-hydroxylase): involved in, IDA PMID:2620060; IBA; IEA
- SULT1A1 (sulfotransferase family, cytosolic, 1A, phenol-preferring, member 1): involved in, ISS
